Set: Aland Islands eye disease ORPHA:178333
Species: Homo sapiens
Database: Enrichr library Orphanet Augmented 2021
Set type: genes associated with a disease
Resource: http://www.orphadata.org/

Genes (101):
- ACAP1 (ArfGAP with coiled-coil, ankyrin repeat and PH domains 1)
- ACRBP (acrosin binding protein)
- ADA2 (adenosine deaminase 2)
- AIF1 (allograft inflammatory factor 1)
- AKNA (AT-hook transcription factor)
- ALOX5 (arachidonate 5-lipoxygenase)
- ARHGAP15 (Rho GTPase activating protein 15)
- ARHGAP25 (Rho GTPase activating protein 25)
- ARHGAP30 (Rho GTPase activating protein 30)
- ARHGAP4 (Rho GTPase activating protein 4)
- ARHGAP45 (Rho GTPase activating protein 45)
- ARHGAP9 (Rho GTPase activating protein 9)
- ARRDC5 (arrestin domain containing 5)
- BIN2 (bridging integrator 2)
- C11orf21 (chromosome 11 open reading frame 21)
- C16orf54 (chromosome 16 open reading frame 54)
- C1orf162 (chromosome 1 open reading frame 162)
- CACNA1F (calcium voltage-gated channel subunit alpha1 F)
- CCDC88B (coiled-coil and HOOK domain protein 88B)
- CD19 (CD19 molecule)
- CD247 (CD247 molecule)
- CD300A (CD300a molecule)
- CD37 (CD37 molecule)
- CD48 (CD48 molecule)
- CD5 (CD5 molecule)
- CD52 (CD52 molecule)
- CD53 (CD53 molecule)
- CD6 (CD6 molecule)
- CD74 (CD74 molecule)
- CD84 (CD84 molecule)
- CDH23 (cadherin related 23)
- CR1 (complement C3b/C4b receptor 1 (Knops blood group))
- CXorf65 (chromosome X open reading frame 65)
- CYTH1 (cytohesin 1)
- CYTH4 (cytohesin 4)
- CYTIP (cytohesin 1 interacting protein)
- DOCK8 (dedicator of cytokinesis 8)
- DPEP2 (dipeptidase 2)
- EZH1 (enhancer of zeste 1 polycomb repressive complex 2 subunit)
- FCRL3 (Fc receptor like 3)
- FGD2 (FYVE, RhoGEF and PH domain containing 2)
- FGD3 (FYVE, RhoGEF and PH domain containing 3)
- FGR (FGR proto-oncogene, Src family tyrosine kinase)
- GNLY (granulysin)
- HVCN1 (hydrogen voltage gated channel 1)
- IKZF1 (IKAROS family zinc finger 1)
- IL10RA (interleukin 10 receptor subunit alpha)
- IL12RB1 (interleukin 12 receptor subunit beta 1)
- IL2RG (interleukin 2 receptor subunit gamma)
- INPP5D (inositol polyphosphate-5-phosphatase D)
- IRAG2 (inositol 1,4,5-triphosphate receptor associated 2)
- ITGAL (integrin subunit alpha L)
- ITGAX (integrin subunit alpha X)
- JAK3 (Janus kinase 3)
- JAML (junction adhesion molecule like)
- KLHL6 (kelch like family member 6)
- LCK (LCK proto-oncogene, Src family tyrosine kinase)
- LCP2 (lymphocyte cytosolic protein 2)
- LST1 (leukocyte specific transcript 1)
- LY9 (lymphocyte antigen 9)
- MAP4K1 (mitogen-activated protein kinase kinase kinase kinase 1)
- MYO1F (myosin IF)
- MYO1G (myosin IG)
- NCF1 (neutrophil cytosolic factor 1)
- NCKAP1L (NCK associated protein 1 like)
- NLRC3 (NLR family CARD domain containing 3)
- PARP15 (poly(ADP-ribose) polymerase family member 15)
- PARVG (parvin gamma)
- PATL2 (PAT1 homolog 2)
- PDE6B (phosphodiesterase 6B)
- PIK3R5 (phosphoinositide-3-kinase regulatory subunit 5)
- PIK3R6 (phosphoinositide-3-kinase regulatory subunit 6)
- PLCB2 (phospholipase C beta 2)
- POU2AF1 (POU class 2 homeobox associating factor 1)
- PRAM1 (PML-RARA regulated adaptor molecule 1)
- PRKCB (protein kinase C beta)
- PSTPIP1 (proline-serine-threonine phosphatase interacting protein 1)
- PTPN7 (protein tyrosine phosphatase non-receptor type 7)
- PTPRC (protein tyrosine phosphatase receptor type C)
- RASAL3 (RAS protein activator like 3)
- RASGRP2 (RAS guanyl releasing protein 2)
- RASGRP4 (RAS guanyl releasing protein 4)
- SAMSN1 (SAM domain, SH3 domain and nuclear localization signals 1)
- SASH3 (SAM and SH3 domain containing 3)
- SEMA4D (semaphorin 4D)
- SFI1 (SFI1 centrin binding protein)
- SHISAL2A (shisa like 2A)
- SIGLEC10 (sialic acid binding Ig like lectin 10)
- SLAMF6 (SLAM family member 6)
- SNX20 (sorting nexin 20)
- SPN (sialophorin)
- TAGAP (T cell activation RhoGTPase activating protein)
- TBC1D10C (TBC1 domain family member 10C)
- TESPA1 (thymocyte expressed, positive selection associated 1)
- TMC8 (transmembrane channel like 8)
- TRAF3IP3 (TRAF3 interacting protein 3)
- TSPAN32 (tetraspanin 32)
- VAV1 (vav guanine nucleotide exchange factor 1)
- WAS (WASP actin nucleation promoting factor)
- ZAP70 (zeta chain of T cell receptor associated protein kinase 70)
- ZC3H12D (zinc finger CCCH-type containing 12D)
